Organism: Drosophila melanogaster
Source: Gene Ontology annotations
Aspect: biological process
Evidence codes: IMP mutant phenotype

Genes annotated directly (2):
- Bx (Beadex): involved in, IMP PMID:31426557
- mir-263b (mir-263b stem loop): involved in, IMP PMID:31426557

GO term: regulation of branching morphogenesis of a nerve
Any process that modulates the frequency, rate or extent of branching morphogenesis of a nerve.
Identifier: GO:2000172
Parent terms: is a regulation of morphogenesis of a branching structure
Regulates: regulates branching morphogenesis of a nerve
